Compound: AM966
Species: Homo sapiens
Database: Probes & Drugs

Targets (4):
- LPAR4 (lysophosphatidic acid receptor 4): antagonist; biochemical pActivity 5.1
- LPAR2 (lysophosphatidic acid receptor 2): antagonist; biochemical pActivity 5.8; cellular pActivity 5.77
- LPAR1 (lysophosphatidic acid receptor 1): antagonist; biochemical pActivity 7.25; cellular pActivity 7.77
- LPAR3 (lysophosphatidic acid receptor 3): antagonist; biochemical pActivity 5.7; cellular pActivity 5.8
